Golgi medial cisterna membrane
Caenorhabditis elegans, Gene Ontology annotations

The lipid bilayer surrounding any of the thin, flattened compartments that form the medial portion of the Golgi complex.

Identifier: GO:1990675
Synonyms: Golgi apparatus medial cisterna membrane; medial-Golgi cisterna membrane
Parent terms: is a Golgi cisterna membrane; part of Golgi medial cisterna
Aspect: cellular component
Evidence codes: IDA direct assay

Genes annotated directly (1):
- pst-2 (Adenosine 3'-phospho 5'-phosphosulfate transporter 2): located in, IDA PMID:20529843
